microRNA set: T cell receptor V(D)J recombination
Species: Homo sapiens
Database: miEAA, miRPathDB GO Biological process mature

microRNAs (1):
hsa-miR-218-5p
